# Sunitinib

Organism: Homo sapiens
Source: DSigDB
Evidence: ChEMBL activity

Targets (3):
- FLT1 (fms related receptor tyrosine kinase 1)
- KDR (kinase insert domain receptor)
- NOS3 (nitric oxide synthase 3)
